Phenotype: Loss of acquired spoken language
Species: Homo sapiens
Database: Human Phenotype Ontology gene annotations
Description: A type of neurodevelopmental regression characterized by deterioration or disappearance of previously acquired expressive verbal communication, including words, phrases, or sentences the individual had used meaningfully, after these skills had been acquired during development.
Identifier: HP:6001483
Synonyms: Loss of expressive language; Regression of spoken language
Parent terms: is a Cognitive regression

Genes with this phenotype in their diseases (2):
- MECP2 (methyl-CpG binding protein 2): Rett syndrome (OMIM:312750, 446/467)
- CNKSR2 (connector enhancer of kinase suppressor of Ras 2): intellectual developmental disorder, X-linked, syndromic, Houge type (OMIM:301008, 5/6)
